Organism: Homo sapiens
Source: ChEA3 tissue library, hematopoietic
Content: genes co-expressed with the factor in samples of this tissue

Co-expressed genes (300):
AGR2, RP11-495P10.4, FOXA2, ODF4, OLIG2, VWF, RP11-15E1.4, OR10R2, BET1P1, CTC-559E9.9, PDLIM1P2, RP11-57B24.2, RP11-507F16.1, CYP3A54P, AP000350.8, RP11-25D10.1, ADCY5, RP11-684B2.5, MRPS6P4, RP3-354J5.3, OR5M2P, AC008746.9, SIGLEC29P, OLIG1, ATP6V0CP1,
RP11-69M1.1, CCDC70, RP11-866E20.1, HSPD1P8, GRAMD4P1, ERMP1, RBM22P1, MORN5, MRPL42P3, RP11-140K17.2, TCHHL1, KRT18P56, SOAT2, OR4B1, OR56A3, VTI1BP3, RIPPLY1, KRT18P68, AC004987.10, RP11-552E4.2, TULP3P1, CALR3, RP1-229K20.8, RP4-675G8.3, VN1R8P,
PRAMEF34P, SIGLEC15, RP11-731D1.1, TSSK1A, C10orf105, APOBEC4, RP5-1065J22.2, RP11-151M7.1, PIEZO1P2, OR13Z3P, STMN3, NPTX2, OR4B2P, RP11-511I11.2, OR7G3, PHLDB1, RNASE9, RP11-856M7.7, CTC-559E9.12, CAMK2A, ABC7-481722F1.1, RNF133, ENPP7, TRBV26OR9-2, AP000593.5,
IGLVIV-65, RAD23BP3, FXYD6P2, TMEM74, AC012306.2, SSX11P, RP11-448N11.2, GSN, FRMPD2B, RP5-1119A7.11, GLYCAM1, AC010240.3, GFRA3, AC098826.5, CCDC63, RPL23AP56, ABCF2P1, RP11-339B21.8, SLC25A3P2, POTEM, ESX1, IFNWP9, GGT5, SPNS2, GIMAP1-GIMAP5,
OR4F14P, AL513122.2, TSSK6, TAFA3, AC004824.1, AC004824.2, SIM1, TRBV27, UBL5P2, RP11-641A6.8, RP5-1065J22.4, RP11-680G24.1, TRAPPC2P5, TMF1P1, PDGFRA, PRMT5P1, RP11-73B8.3, CH507-145C22.2, SLC4A11, OR8B12, SMARCE1P4, MYOZ3, SDR16C6P, GSC2, MBL2,
RP11-643N23.1, RP11-805L22.1, NDUFB8P2, RP11-546B8.1, GIMAP6, RP11-583F24.5, RFLNA, FAT1P1, RP11-420H19.2, AC009237.5, RP11-294O2.1, MRPS31P1, CLEC7A, IGLV3-15, PRM1, METTL17, MTCL1P1, KIF18BP1, RP11-648M2.1, RPS18P1, OR5AK1P, OR5B1P, PPP1R1A, NDUFB11P1, OR7E4P,
CTD-2518G19.1, NCAN, RPL29P29, KCNJ18, PRRG4, MYO1H, PRR5L, OR13C6P, ACTN4P1, OR13J1, ANKK1, IGHVII-26-2, PPIAP17, ARMC8P1, SAMD1, RP11-463J7.3, ANO2, LGR6, TNIP2, GLDCP1, RP11-297K7.1, XKRX, CCIN, AC092580.2, BNIP3P4,
RP11-72M10.8, RP11-310K10.1, ADAMTS10, TRAV8-6, IL1RAP, AC006483.5, RP11-8J9.5, AC006335.11, CD302, NTN1, CD34, DNAJA1P1, ABHD2, ICAM3, RP11-431K24.2, HSD17B1P1, ARRB1, RP4-640E24.1, PPP3R2, IGFL1P1, EFCC1, RP11-169K17.2, LRRC37A14P, GIP, AMDHD1,
RP5-1053E7.3, NYNRIN, RP11-380N8.6, RP11-347C12.8, F2RL1, TRGC2, NEGR1, AP001342.1, RPL9P16, ATP5F1EP1, CTD-3187F8.12, IP6K3, SLC2A5, IGLV3-24, RP5-837O21.2, F13A1, ZNF586, PBXIP1, ILF2P1, RP1-95L4.2, OR5B15P, RP11-810O3.2, RP11-680E19.2, RP11-613G13.1, PCSK1,
SLC24A3, ADGRG5, EMID1, NLRP13, NEK4P3, CHTF8, PRAMEF14, RP3-412A9.12, PVR, LL0XNC01-131B10.2, ARL2BPP5, TSSK1B, RP11-651J20.1, TSPAN13, RP11-603B24.2, GRIFIN, RPL30P5, AC005255.5, BPI, CIR1P2, FTLP1, TRIM64FP, RNF183, GS1-531I17.2, RP11-810P12.1,
TGM1, RBM11P1, BCL7C, RP11-459O16.7, SHCBP1, AC091492.2, RANP7, SOX30, HNRNPA1P27, EIF4BP2, OR10P1, RALGDS, NHSL1, IQCE, OR8T1P, KRTAP19-10P, BRIX1P1, APOBR, CBX1P4, KRT73, RP1-305G21.1, GS1-466O4.2, ENSAP1, G6PD, RP11-554D14.3,
MBOAT7, CLCA2, FTH1P9, SCDP1, ARMH1, RPS2P5, RP11-400G3.5, RP11-552E4.5, REEP4, SULT2B1, ITGA9, ADAM8, DNM1P32, RP1-305B16.3, ABTB2, RP11-506K19.1, SH3BP1, DCTN3, VCL, CTD-3073N11.5, ABCC1, HOXD12, SPHKAP, CTD-3051L14.13, DEFA10P

Transcription factor: GSX2 (GS homeobox 2)
